# optic vesicle morphogenesis

Organism: Bos taurus
Source: Gene Ontology annotations
Aspect: biological process
Evidence codes: IEA electronic annotation; ISS sequence or structural similarity

The developmental process pertaining to the formation and shaping of the optic vesicle. This process begins with the specific processes that contribute to the appearance of the vesicle and ends when the vesicle has evaginated. The optic vesicle is the evagination of neurectoderm that precedes formation of the optic cup.

Genes annotated directly (2):
- TFAP2A (transcription factor AP-2 alpha): involved in, ISS
- SIX3 (SIX homeobox 3): involved in, IEA

Identifier: GO:0003404
Parent terms: is a embryonic morphogenesis; is a tissue morphogenesis; part of embryonic camera-type eye morphogenesis
